# hearing impairment

Organism: Homo sapiens
Source: Harmonizome dataset GWASdb SNP-Phenotype Associations
Set type: phenotype
Association: gene-phenotype associations by manual GWAS curation
Measurement: genetic association by data aggregation from genome-wide association and other genetic association studies

A decreased magnitude of the sensory perception of sound. (Human Phenotype Ontology, HP_0000365)

Genes (137):
PKNOX2, PTPRD, IQGAP2, PDE9A, DTD1, CMIP, PTPRK, EPAS1, PRCP, YAP1, KLHL25, MMP8, RBFOX1, MGAT5B, SLCO6A1, SLC7A1, VPS13C, FMN1, PTPRG, RIMBP2, QRFPR, COMMD10, SIPA1L3, DIAPH3, LOC284379,
TACC2, LUZP2, FGF14, SALL3, MATCAP2, PCDH15, ANGPT4, CLSTN2, ALPK2, PIBF1, KRT82, MFSD1, UBE2Q2P1, PRKN, LOC100129620, TNFSF12, GABRG3, ROR1, KIF26B, LRRN1, MSRA, CSMD1, PLCE1, TRMT11, WDR33,
ZNF496, TFDP2, GPHN, LOC100287944, ZNF146, FLJ45872, PEX14, TMEM135, PTPRT, CD209, EFNA5, APBB2, LMO7, CDKAL1, GPR155, FGD4, ASXL2, ROBO2, PAK5, FOXP1, RALGAPA2, LINC00486, C1orf87, STIM2, FRMD4A,
TP63, LOC100507462, CREB5, REN, ABCD1, TENM1, KISS1, CELSR1, TMEM260, TSPAN9, MYOM2, CHN2, AIRE, COL23A1, CADPS, LGMN, PTPRN2, PDZD8, STK3, DAB1, TTLL11, PRMT3, DMD, EGFEM1P, TNIK,
AFDN, TRIM23, NUB1, TGFB2, TBXT, CHL1, GTPBP8, KCNK9, ACSS1, KIN, GRID2, ASTN2, LPP, LASP1, BCAP31, DPP10, TTC27, NKAIN2, NAA16, CABS1, BMPER, PALLD, COL4A2, BICC1, ANK2,
CFAP43, NSRP1, AMPH, HLX, NDUFA10, LIPC, CARD6, GRAMD1B, PIK3R3, MAST2, DDIAS, SLC44A4

Link: http://jjwanglab.org/gwasdb/gwasdb2/gwasdb2/go_trait/HP:0000365
